content
Homo sapiens, Harmonizome dataset GeneRIF Biological Term Annotations

Set type: biological term
Association: gene-biological term associations from literature-supported statements describing functions of genes
Measurement: association by literature curation

Genes (438):
A4GALT, ABCA1, ABCB1, ABL1, ACAT1, ACHE, ACTN2, ADAMTS5, ADAR, ADIPOQ, ADM, ADRA2A, ADRA2B, AGO1, AGO2, AKT1, ALB, ALOX15, ALOX5, ANXA1, AOC3, APOA1, APOA5, APOB, APOC3,
APOE, APP, AR, ARF4, ARF5, ARL2, ARL6IP5, ARSA, ARSB, ASAH2, ATF3, ATP1A1, ATP1A2, ATP2A2, ATP2B3, ATP4B, ATP5IF1, AZF1, B2M, BAX, BBS12, BCHE, BCL2, BCL2L1, BCR,
BDNF, BIRC5, BMP2, CALB2, CALCA, CAPN2, CASQ1, CASQ2, CAST, CAT, CBR4, CBS, CCL2, CCN2, CCNB1, CD34, CD36, CD70, CDK1, CDK5R1, CDKN1A, CDKN1B, CES1, CETP, CFL1,
CFTR, CHUK, CIB1, CKB, CLEC5A, CLN3, CLU, CNDP1, CNR2, CNSN, COL1A1, COL3A1, COMT, COQ4, CPT1A, CREM, CRLS1, CRTAP, CSF1R, CST3, CTCF, CTCFL, CTNNB1, CTSB, CXCL12,
CXCL8, CYBA, CYBB, CYP19A1, CYP21A2, CYP3A4, DAO, DCN, DGAT2, DHCR24, DIABLO, DKK3, DMBT1, DMD, DMRT1, DSP, DUSP3, EGFR, ELANE, ELAVL1, ELN, EMD, ENHO, ENO2, EPO,
ESR1, ESR2, EZH2, F10, F2R, F5, F7, FABP2, FABP4, FADS1, FADS2, FGB, FGF21, FGF7, FGG, FN1, FOS, FOXO1, FOXO3, FPR1, FRA1H, FSHR, FTO, FYN, G0S2,
GAA, GADD45A, GAL, GALNS, GARS1, GATA1, GCG, GCLC, GDF5, GHRL, GIP, GLCE, GLTP, GOLM1, GP1BB, GPC1, GPR119, GPT, GPX1, GPX4, GRIA1, GRIA2, GRIA3, GRK2, GSR,
GSTA1, GSTM1, GSTT1, GUCY1A1, GUCY1B1, GYG1, HAS1, HAS2, HAS3, HBA1, HDC, HIF1A, HLA-B, HLA-G, HMOX2, HNF4A, HP, HSD17B8, HSP90AA1, HSPA1B, HSPA4, HSPB1, HSPD1, HTR1A, HYAL2,
IFITM3, IFT57, IGBP1, IGFALS, IHH, IL10, IL18, IL1B, IL2, IL20, IL20RA, IL20RB, ILDR1, ILF3, INHBA, INS, INSRR, ITM2B, KCND3, KIT, KRT18, LAMB1, LDHA, LEP, LEPR,
LGALS1, LGALS3, LHB, LIPA, LIPE, LIPG, LMNA, LOXL1, LPL, LTF, LYVE1, LYZ, MAGEC1, MAGEC2, MAPK1, MAPK3, MAPK8, MAPT, MARVELD2, MAT2B, MBD2, MED1, MEDAG, MGMT, MIR145,
MIR27B, MKI67, MMP1, MMP2, MMP20, MMP7, MMP8, MMP9, MSTN, MTHFR, MTOR, MTTP, MUC5AC, MYH2, NAMPT, NCOA1, NEDD4, NES, NEU1, NEU3, NFATC1, NGF, NOS1, NOS2, NOS3,
NOX4, NPC1, NPTX2, NRIP1, OCA2, OGA, OGG1, OGT, OXT, OXTR, P2RX7, P3H2, PAPPA, PCNA, PCSK2, PCYOX1, PDCD6IP, PDHA1, PDK2, PF4, PGR, PKP1, PLA2G2A, PLAT, PLAU,
PLIN1, PLIN2, PLIN3, PLIN4, PLTP, PML, PNPLA2, PNPLA3, POLG, POLG2, PON1, PPARA, PPARG, PPARGC1A, PPARGC1B, PPP2CA, PRKAA1, PRKAA2, PRKAG2, PRKAG3, PRKAR1A, PRKG1, PRL, PRSS3, PSEN1,
PSEN2, PTBP1, PTBP2, PTEN, PTGS1, PTH, PTPN9, PTTG1, PVALB, PYY, RAB3A, RAD52, RAF1, RARA, RBP4, RCVRN, RELA, RETN, RORC, RPS29, RPS6KB1, S100A7A, S100A9, SCARB1, SCD,
SCN5A, SCO1, SCO2, SDC1, SELENOP, SERPINB3, SERPINE1, SERPINF1, SGMS1, SIRT1, SLC10A2, SLC11A2, SLC15A1, SLC16A1, SLC16A4, SLC1A1, SLC25A19, SLC25A4, SLC2A1, SLC2A3, SLC2A4, SLC30A4, SLC31A1, SLC34A2, SLC6A4,
SLC7A11, SLC9A2, SLC9A3, SMAD3, SNCA, SOD1, SOD2, SOST, SP1, SPHK1, SPPL2B, SPRY2, SRC, SREBF1, SREBF2, SRPK1, SRSF1, STAT1, STAT3, STIM1, SULT2B1, SURF1, TAS1R2, TF, TFEB,
TFPI, TFRC, TG, TGFB1, TH, THBS1, TIMP1, TLR4, TLR9, TM6SF2, TMPRSS6, TNF, TNXB, TOP2A, TP53, TRIM63, TRPC3, TRPV1, TSPO, TUBA1A, TWNK, TXN, TXNDC8, UCHL1, UCP3,
UGDH, UGT1A1, USP2, VCAN, VDR, VEGFA, VIM, VWF, XIAP, XPC, YY1, ZAP70, ZFPM1
